Cell type: Natural killer cell, Undefined, Undefined
Species: Mus musculus
Database: CellMarker 2.0
Cell Ontology: CL:0000623
Papers: Transfer learning between preclinical models and human tumors identifies a conserved NK cell activation signature in anti-CTLA-4 responsive tumors. Genome medicine 2021 (PMID 34376232)
Tissue: Undefined
Condition: Undefined

Marker genes (4):
- Nkg7 (natural killer cell group 7 sequence): experiment (PMID 34376232)
- Gzmb (granzyme B): experiment (PMID 34376232)
- Ncr1 (natural cytotoxicity triggering receptor 1): experiment (PMID 34376232)
- Klrk1 (killer cell lectin-like receptor subfamily K, member 1): experiment (PMID 34376232)
